microRNA set: TMA16
Species: Homo sapiens
Database: miEAA, NPInter mature

microRNAs (2):
- hsa-miR-145-3p
- hsa-miR-5195-3p
